positive regulation of cilium assembly
Rattus norvegicus, Gene Ontology annotations

Any process that activates or increases the frequency, rate or extent of the formation of a cilium.

Identifier: GO:0045724
Synonyms: up regulation of cilium assembly; up-regulation of cilium assembly; upregulation of cilium assembly
Parent terms: is a positive regulation of plasma membrane bounded cell projection assembly; is a regulation of cilium assembly; is a positive regulation of organelle assembly
Regulates: positively regulates cilium assembly
Child terms with annotated genes: positive regulation of non-motile cilium assembly (13); positive regulation of motile cilium assembly (2)
Aspect: biological process
Evidence codes: IBA biological aspect of ancestor; IEA electronic annotation; ISO sequence orthology; ISS sequence or structural similarity

Genes annotated directly (9):
- Arhgap35 (Rho GTPase activating protein 35): involved in, ISS; IEA; ISO
- Bbs4 (Bardet-Biedl syndrome 4): acts upstream of or within, ISO
- Dzip1 (DAZ interacting zinc finger protein 1): acts upstream of or within, ISO | involved in, ISO
- Fuz (fuzzy planar cell polarity protein): involved in, ISS; IEA; ISO
- Gsk3b (glycogen synthase kinase 3 beta): involved in, ISS; ISO
- Htt (huntingtin): acts upstream of or within, ISO
- Kctd17 (potassium channel tetramerization domain containing 17): involved in, IBA; IEA; ISO
- Saxol1 (stabilizer of axonemal microtubules like 1): involved in, ISS
- Tmem216 (transmembrane protein 216): involved in, ISS; ISO

Genes annotated directly: involved in, IEA; ISO (7):
Mns1, Ift88, Ift20, Cul3, Tapt1, Cep120, Crocc

Genes annotated directly: involved in, IBA; ISO (4):
Entr1 Entr1l1 Entr1l2 Entr1l3

Genes annotated directly: involved in, ISO (10):
Ccdc88a Ccp110 Kctd10 Mark4 Nme4 Ppp1r35 Rab11fip3 Rabl3 Rbx1 Saxo1

Further genes annotated to more specific terms (13):
- Septin7 (septin 7)
- Septin9 (septin 9)
- Hap1 (huntingtin-associated protein 1)
- Wrap73 (WD repeat containing, antisense to TP73)
- Tmem67 (transmembrane protein 67)
- Zmynd10 (zinc finger, MYND-type containing 10)
- Rp1 (RP1, axonemal microtubule associated)
- Pqbp1 (polyglutamine binding protein 1)
- Atmin (ATM interactor)
- Cep135 (centrosomal protein 135)
- Ttbk2 (tau tubulin kinase 2)
- Cpap (centrosome assembly and centriole elongation protein)
- Dynll1 (dynein light chain LC8-type 1)
